Organism: Rattus norvegicus
Source: Gene Ontology annotations
Aspect: molecular function
Evidence codes: IBA biological aspect of ancestor; IDA direct assay; IEA electronic annotation; IPI physical interaction; ISO sequence orthology; ISS sequence or structural similarity

Genes annotated directly (17):
- Ago2 (argonaute RISC catalytic component 2): enables, IDA PMID:11553639
- Arhgdia (Rho GDP dissociation inhibitor alpha): enables, IDA PMID:19910677
- Cyp1a1 (cytochrome P450, family 1, subfamily a, polypeptide 1): enables, IDA PMID:19401463
- Cyp2b1 (cytochrome P450, family 2, subfamily b, polypeptide 1): enables, IDA PMID:19401463
- Cyp2e1 (cytochrome P450, family 2, subfamily e, polypeptide 1): enables, IDA PMID:19401463
- Eif2ak3 (eukaryotic translation initiation factor 2 alpha kinase 3): enables, IDA PMID:12446770
- Erbb2 (erb-b2 receptor tyrosine kinase 2): enables, IPI with Hsp90aa1 PMID:15671027
- Fkbp6 (FKBP prolyl isomerase family member 6): enables, ISS; IBA; ISO
- Gucy1b1 (guanylate cyclase 1 soluble subunit beta 1): enables, IDA PMID:16024662
- Mapt (microtubule-associated protein tau): enables, IPI with Hsp90aa1 PMID:19363271; IPI with UniProtKB:P07900 (occurs in brain) PMID:19363271; ISO
- Nos2 (nitric oxide synthase 2): enables, IDA PMID:15475520
- Nos3 (nitric oxide synthase 3): enables, IDA PMID:15475520
- Nr3c1 (nuclear receptor subfamily 3, group C, member 1): enables, IDA PMID:17177174; ISO
- Ppid (peptidylprolyl isomerase D): enables, ISS; ISO
- Ppp5c (protein phosphatase 5, catalytic subunit): enables, IDA PMID:20674765; IEA; ISO
- Ptges3 (prostaglandin E synthase 3): enables, IDA PMID:12684036; IEA; IBA; ISO
- Stip1 (stress-induced phosphoprotein 1): enables, IBA; ISO

Genes annotated directly: enables, ISO (19):
- Ahr (aryl hydrocarbon receptor)
- Bmal1 (basic helix-loop-helix ARNT like 1)
- Cd24 (CD24 molecule)
- Cdc37
- Cdk5 (cyclin-dependent kinase 5)
- Chordc1 (cysteine and histidine rich domain containing 1)
- Gbp1 (guanylate binding protein 1)
- Hdac6 (histone deacetylase 6)
- Hdac8 (histone deacetylase 8)
- Hif1a (hypoxia inducible factor 1 subunit alpha)
- Hsf1 (heat shock transcription factor 1)
- Kpnb1 (karyopherin subunit beta 1)
- Npas2 (neuronal PAS domain protein 2)
- Nup62 (nucleoporin 62)
- Rps3 (ribosomal protein S3)
- Tsc1 (TSC complex subunit 1)
- Tsc2 (TSC complex subunit 2)
- Ulk1 (unc-51 like autophagy activating kinase 1)
- Usp19 (ubiquitin specific peptidase 19)

Genes annotated directly: enables, IBA; IEA; ISO (5):
Pacrg, Ppef2, Telo2, Unc45a, Unc45b

Genes annotated directly: enables, IEA; ISO (6):
Nod2, Stub1, Slc12a2, Ern1, Ahsa1, Ksr1

Genes annotated directly: enables, IEA (4):
Ptges3l, Ptges3l1, Rps3l1, Ttc4

GO term: Hsp90 protein binding
Binding to Hsp90 proteins, any of a group of heat shock proteins around 90kDa in size.
Identifier: GO:0051879
Synonyms: Hsp90 binding; Hsp90 class protein binding
Parent terms: is a heat shock protein binding
